Organism: Homo sapiens
Source: Rat Genome Database disease ontology annotations
Evidence codes: EXP inferred from experiment; IAGP association of genotype and phenotype

Genes annotated directly (2):
- EPHA2 (EPH receptor A2): EXP from CTD PMID:36513700
- ACKR1 (atypical chemokine receptor 1 (Duffy blood group)): IAGP from OMIM; IAGP from ClinVar PMID:24033266; IAGP from ClinVar PMID:25741868

Disease: Plasmodium vivax malaria
A malaria that is caused by the protozoan parasite Plasmodium vivax, which induces paroxysms at 48-hour intervals.
Identifier: DOID:12978
Synonyms: malaria by Plasmodium vivax; vivax malaria
Parent terms: is a malaria
